Regulator: WRNIP1 (WRN helicase interacting protein 1)
Species: Homo sapiens
Database: RegNetwork

Targets (71):
- ADIRF (adipogenesis regulatory factor)
- AFTPH (aftiphilin)
- ANKRD30BL (ankyrin repeat domain 30B like)
- CALML5 (calmodulin like 5)
- CAPS (calcyphosine)
- CASP14 (caspase 14)
- CCNK (cyclin K)
- CD22 (CD22 molecule)
- CD37 (CD37 molecule)
- CD79A (CD79a molecule)
- CEACAM21 (CEA cell adhesion molecule 21)
- CEACAM5 (CEA cell adhesion molecule 5)
- CEACAM6 (CEA cell adhesion molecule 6)
- CLEC17A (C-type lectin domain containing 17A)
- CMKLR1 (chemerin chemokine-like receptor 1)
- DEGS2 (delta 4-desaturase, sphingolipid 2)
- DMKN (dermokine)
- DSC1 (desmocollin 1)
- DSC2 (desmocollin 2)
- DSG1 (desmoglein 1)
- DSG3 (desmoglein 3)
- DUSP22 (dual specificity phosphatase 22)
- EBI3 (Epstein-Barr virus induced 3)
- ETFB (electron transfer flavoprotein subunit beta)
- EVL (Enah/Vasp-like)
- FAHD2B (fumarylacetoacetate hydrolase domain containing 2B)
- FCER2 (Fc epsilon receptor II)
- FXYD3 (FXYD domain containing ion transport regulator 3)
- GNA15 (G protein subunit alpha 15)
- GPR55 (G protein-coupled receptor 55)
- GRHL3 (grainyhead like transcription factor 3)
- GSC (goosecoid homeobox)
- GSDMA (gasdermin A)
- HCST (hematopoietic cell signal transducer)
- HSH2D (hematopoietic SH2 domain containing)
- IGFLR1 (IGF like family receptor 1)
- IL12RB1 (interleukin 12 receptor subunit beta 1)
- IL4I1 (interleukin 4 induced 1)
- IRF2 (interferon regulatory factor 2)
- KRT13 (keratin 13)
- KRT14 (keratin 14)
- KRT15 (keratin 15)
- KRT31 (keratin 31)
- KRTDAP (keratinocyte differentiation associated protein)
- LAMA3 (laminin subunit alpha 3)
- LSR (lipolysis stimulated lipoprotein receptor)
- MMRN2 (multimerin 2)
- MYH14 (myosin heavy chain 14)
- NAPSA (napsin A aspartic peptidase)
- NIBAN3 (niban apoptosis regulator 3)
- PLCG2 (phospholipase C gamma 2)
- POU2F2 (POU class 2 homeobox 2)
- PROM2 (prominin 2)
- RASAL3 (RAS protein activator like 3)
- ROCK1P1 (Rho associated coiled-coil containing protein kinase 1 pseudogene 1)
- RUNX3 (RUNX family transcription factor 3)
- SBSN (suprabasin)
- SDR42E1 (short chain dehydrogenase/reductase family 42E, member 1)
- SELPLG (selectin P ligand)
- SLC16A14 (solute carrier family 16 member 14)
- SLC2A5 (solute carrier family 2 member 5)
- SLC35D4 (solute carrier family 35 member D4)
- SP140 (SP140 nuclear body protein)
- SPIB (Spi-B transcription factor)
- TLR1 (toll like receptor 1)
- TLR10 (toll like receptor 10)
- TLR6 (toll like receptor 6)
- TRAF3 (TNF receptor associated factor 3)
- UPK2 (uroplakin 2)
- ZBTB32 (zinc finger and BTB domain containing 32)
- ZCCHC7 (zinc finger CCHC-type containing 7)
